# layer 2 of RSC

Organism: Mus musculus (genes given as human orthologs)
Source: Harmonizome dataset Allen Brain Atlas Adult Mouse Brain Tissue Gene Expression Profiles
Set type: tissue
Association: gene-tissue associations by differential expression of gene across tissues
Measurement: gene expression by in situ hybridization

High expression (662):
OR6F1, ARF1, ADAM17, TMOD4, ACSM4, RP9, PLA2G2D, CYTL1, CERCAM, ADAM12, SAMD7, HOXC10, SIRT1, MYOCD, AGGF1, DDX42, HAUS7, AGBL1, SKAP2, SLC6A7, FBXL20, ALDOA, BAIAP2L2, SLAMF6, PRSS16,
SLC25A45, SDR42E1, ZNF641, OSBPL10, FERD3L, CEP170B, RHCG, ITIH1, TRRAP, RSF1, MGRN1, SUN1, BHLHE40, PRPF38A, ACOT12, AHRR, DDX19A, BNIP3L, ANKRD17, CCT7, SCO1, OR2T1, VPS26A, POLR2C, CCL4,
EPHA5, RHBG, UBXN2B, ZDHHC24, CCDC27, KBTBD2, GNG12, IGDCC3, TMEM236, RTF2, DNAJB8, NAA20, E2F8, ST6GALNAC6, FIZ1, PRDX2, CLDN9, RPH3AL, NAGK, CRNKL1, SSMEM1, SYN1, CCNYL1, POLA2, ARFIP2,
UCHL5, DUSP23, SLC8B1, RDH10, NDEL1, FDX1, HSD17B6, UCHL1, LOC102723545, SART1, TGM5, ATP2B1, ERN1, CRYL1, DPP10, THRA, YPEL3, FBXL3, SBDS, GPD2, TBCE, NOP53, TGIF2LX, LAMC2, HP1BP3,
PDLIM1, RBFA, CDRT4, TOP2B, OSBPL11, ZBTB33, RPE65, CASP4, CNTN3, NRAS, SLC15A1, IL1R2, ANKRD22, PODNL1, RBL1, GORASP1, LHX2, FGF1, DTYMK, ATP5F1D, CALR, PITX3, KHDRBS3, SPTBN4, WHR1,
CEP68, CSPG5, TIMM8B, LRRC19, DDX25, RNF207, GTF2H4, EFTUD2, AKT3, NIM1K, BIK, SATB1, TERF2, MAFF, LY6G5B, CCNB3, UNC50, GXYLT2, DR1, PRKCZ, TNFAIP2, CAP2, ZNF274, POLR3C, PPP4R3B,
MAPK8, GALR3, CST6, SLC4A10, KCNIP3, ZC3H14, ZFP36L2, UNCX, FCER2, PCDHA5, BLNK, ABCB6, MAPK10, KLK7, SPIB, ARHGEF7, MPHOSPH6, POLE, SLC14A2, HNRNPK, PCNA, DSC3, ARFGAP3, MET, SEPTIN5,
RAB20, HCAR1, PHAF1, TPRKB, LRRC8B, NEU1, KNSTRN, TBX4, KIFBP, ZNF239, ZMAT2, MRPL55, AGPAT2, LEMD3, TDRD6, OXGR1, LRIG3, NCAPH2, ARX, YPEL1, MYBPC3, RIPOR1, KRTCAP3, EXOC1, OR6A2,
TENT2, ATP1A1, LINGO1, CDKL5, CRLS1, CLEC12A, PSMD3, NDUFAF3, ERGIC1, SH3BP5L, DNM1L, TRAK2, MED1, GRPR, ATG4C, CATSPERG, MAST3, TRIAP1, HOXA5, TMEM229A, RPP25L, CD300LF, DNAJC28, SMNDC1, RPGRIP1,
ATP6V1G2, NT5C1B, DSN1, CDC25C, P2RY6, MANSC4, ZNF560, TAF9, EFCAB7, DHTKD1, XPOT, CTPS2, IRF5, XKR7, TAOK1, ZBTB43, FEZF2, DTWD1, AGMO, PABPN1L, KIF2A, ZKSCAN2, NLRP6, GLDN, KHDRBS2,
WNT11, PHC1, NSD1, CA5B, BTNL2, MYRIP, INSM2, RBFOX2, DIS3L2, DNM1, ADA, DRP2, GLB1L2, CASZ1, TAFA2, MEF2C, FNTB, STX1A, RGS18, GPR162, BORCS5, TMEM68, RXFP1, ANKRA2, KLC3,
CDH12, CAPS2, ANKLE2, UBE2W, STAG1, HDAC4, GNB1L, CHL1, PPID, GSC2, GFER, NSMCE4A, ADCY8, SENP3, ACTG2, PACS1, POU2F2, GRIK3, HIGD2A, ENOPH1, CEACAM1, SIRPA, SLITRK1, SLC10A3, CYP4F22,
GDF7, ESYT3, RTBDN, CLEC4F, SLC30A7, ARNT, FANCL, CSRP3, PHRF1, IFT38, ARSK, LHX4, ERC2, ARHGEF16, PSD, EFR3A, ING2, KLF5, KNL1, FMO2, FNDC11, ESPNL, CRYZL1, WDR62, FNDC3A,
TANC2, KCNMB3, ZFYVE27, CHEK1, SATB2, SNX18, POLR2F, EXOC3L1, H2AC4, JAGN1, SLC17A4, MACROD2, IL1RAPL2, MTX1, CSMD1, MRPS24, NOB1, APBA2, MSR1, GRM2, LYG1, MYL2, ATRIP, ADAM20, GUCY1B1,
TMC1, SLMAP, PCDHA9, HSF1, DENND1C, HMGCR, OR52I2, IL31RA, VTI1A, ATAD1, BHLHA9, SNAI2, PPP1R17, PKNOX2, RGS12, PCSK2, RNASE1, KCNT2, HOXD12, STRC, CCN1, HS6ST3, NMD3, FAM117B, SLC16A12,
ULK3, MFSD11, DNAJB13, ABCA13, PLIN2, SMARCA4, AKR1C3, NFKBID, NPL, CRX, ZNF729, NTAN1, FAM241B, CD2BP2, SFXN3, GMIP, PIK3R1, DNASE2B, CCAR2, SPRYD3, GLOD5, ZBTB16, BLK, DEF6, ICA1,
SYT16, DOK5, CHP2, ARL8A, POLR3H, WDR4, ARPP21, VPS37B, EYA4, CASP7, NLGN2, SNX12, MSL2, PXDN, SEC61B, CIBAR1, CD44, TMEM221, PQBP1, CTSG, CHKA, GAL3ST3, AXDND1, SFRP5, PCDHB4,
SQSTM1, TERT, DOCK2, MIB2, AK1, CYB5R2, CDK2, DACT2, EXD2, FAM110D, PPP1R3A, GPR137C, CBX1, PPP1R14D, ZBED3, IL18, PRKAR2B, DIABLO, ZBTB45, TNNI3K, TNPO3, PXK, ADCK1, VPS72, ZNF710,
TRIB2, TLX1, LRRC56, NR3C1, PDK1, SEC22A, IGFALS, OR5AR1, CD79B, DYNLL1, ALOX12B, PAMR1, SERPINA11, RSL24D1, SMARCC1, HHIPL2, SPDEF, AGBL4, PIP5K1C, MED9, MSH4, QRICH2, TXNL4B, SMARCE1, CFAP45,
LRRC25, EFCAB6, EMC2, CCN3, INTS12, PLA2G15, FXYD7, TNFSF4, HNF1B, KCTD11, DCC, ZNF655, PRDM1, PCBD2, NEK6, LPCAT3, LAMB3, THBS4, SNAI1, DMRT2, VOPP1, SERPINB13, RARG, MIXL1, ARC,
HKDC1, XKR5, NKAIN3, PSMD2, MTERF2, SSNA1, MYL1, ERF, EFHD2, PSD3, SNX15, DPEP2, SNAI3, CNBP, MEMO1, HOXD13, TMEM178A, TNFSF8, ZNF316, MYADM, CEMIP, DKK3, KIAA0513, FANCB, ME3,
TRAPPC3, ARHGAP19, SLC35A1, GML, ZC3H10, POLR1H, CRACR2B, POFUT4, CFLAR, SEMA3G, ADAMTS9, CNNM3, CCND1, CD7, PGM2L1, ENTREP2, PTBP3, PRSS12, EIF2AK4, HAUS5, ZNF428, OVOS2P, UBE2I, RHBDF1, CSPG4,
PPP1R35, TEKT3, DPPA2, JPH4, ILF2, THRB, ELL2, GLT8D2, FMR1, TLE3, KLHDC3, MMD, PDCD1, MARK3, UBIAD1, MYSM1, TBC1D8, CHRM4, UBE2E1, PPP2CB, GRM3, GPR108, SESN2, EPHA4, RNASEH1,
DHRS7B, NQO1, C7, RUBCN, DUSP26, ATL1, STRN4, PRLHR, WDSUB1, PIP4K2C, CTDSPL2, MARS1, CTNND2, TMEM119, PRM3, CCDC9, HIC1, SPAG11B, SVEP1, FBXL8, PACSIN1, TNFRSF19, ALG14, SYNJ2, SOWAHB,
DCLK1, ERCC1, CLSPN, CFAP119, NYAP2, NR1I2, TARDBP, COLGALT1, VAX1, SH2D4A, TSLP, GADD45G, ACVR1B, PRKCE, TSPAN13, DOK3, CHMP2B, SCAMP5, RPS27A, LRIT2, EIF2B4, SUSD5, KCNK18, GATA1, TMEM45B,
BLOC1S4, OMD, SLC25A36, PODN, CD38, FPGT, GABPA, ARFGEF3, ADCK5, USH2A, TMEM44, UNC13B, FABP6, UBE2Q1, MINDY4, ANKRD33B, YME1L1, MYO1E, UBE2A, SPATC1, PCTP, ZDHHC21, STARD7, PRRG1, EPHB6,
LARS1, IQGAP3, RAD18, NUP62, RPL12, HOXD1, HES1, PTPRH, NOP2, PLXND1, CSF3R, CFAP53

Low expression (664):
TMEM231, PKD2L2, EVX1, ISCU, TMF1, TP53I13, PPY, ADAMTS13, ATP6AP1, MIP, PWP1, ACADSB, OLIG3, LOC101929469, VPS50, C14orf39, CFAP300, PIKFYVE, PRPSAP2, SLC2A1, USP39, RBM5, SCPEP1, ASPNAT, ACTL7B,
VSIG8, GDPD4, PLA1A, SLC24A4, SNTB1, CDCA4, VARS1, ACOXL, CIDEC, PDGFRL, RPL13, MRGPRE, CST8, EMC6, OR11H6, NSUN7, NANS, CPSF3, OSTC, SLC35A3, POC1B, FITM1, SLC25A17, IFT122, LRRC8C,
KLHL32, DYNC1H1, TAS2R10, PGK1, ANGEL2, ABCA2, TRIM26, DYRK1A, PATL2, NTF4, CEP164, PRSS41, RBBP6, SHLD1, OC90, PDK4, SPATA22, KBTBD3, TCEA3, PAQR5, ZNF23, TRIP11, WDR55, RAD50, CNDP1,
FAH, DTD1, RIC8B, ATP11C, SPO11, GLYAT, ENKUR, PIK3R4, MYCBPAP, MMEL1, MAEL, ACTR5, OR10A2, UBE2Q2, GP1BA, SCN10A, GPAT3, CTNNAL1, IGBP1, CHORDC1, RPP30, PDC, DNAJB4, OVCA2, VPS37A,
AGPAT4, KNTC1, C1orf74, DDX60, RPL14, COQ7, BCL2L12, FAM228A, ESPL1, UVSSA, MS4A7, ATP2A2, STOML2, CCDC89, CEP120, PCYOX1L, SULT2B1, TAPBP, FCAMR, FPGS, FFAR4, KCTD10, BOLL, ADAM28, DTWD2,
SHANK2, RBM11, SLC5A8, BNC2, BCL6B, IL4I1, FXR1, ZNF726, IL27RA, HSBP1, FKBP10, RUSF1, UQCRC2, RALA, WDR46, FBXO5, TMBIM1, UPK3BL1, MAB21L2, PAK2, SLC30A9, RNF7, FBP1, SBNO2, PDE3A,
FAM221B, CHEK2, RTL3, CLPTM1, SKP1, GPRC5B, DMWD, PEX6, PREPL, NANOS1, MOK, MFSD6L, PKP4, SACK1E, DNM2, ERICH6B, PCSK4, RLBP1, ALMS1, MYL9, ITGA9, SYT8, PDE6H, PRDM14, GTF2I,
CAT, COMTD1, ATOX1, CMPK1, TFPI, ZNF454, LNPEP, POLR2B, COL9A2, CRYBG1, DECR1, PIGY, CYP2E1, PIK3CG, PHB1, NRG3, WDR35, CDIN1, LRMDA, MRPL19, PLEKHA1, TKT, HSPA5, PAIP2, TSPAN7,
PTRHD1, RPL19, SMAD2, NDRG4, NHSL1, KLHL24, TBC1D9B, PPT2, FIG4, SPATS2, FGD5, ZNF205, RHOB, HABP4, IDH1, EML3, SH3BP5, RAB21, VEPH1, METAP1, SYCP2, CDC50B, SAMHD1, ACTR1A, TREX1,
DRAXIN, CCDC177, SLCO4C1, TMEM260, TMEM186, NAT1, PGRMC2, ARMC3, PARVA, CALR3, TOP3A, GLB1L, DFFA, MKNK1, MPND, HAND1, SHE, RNASEH2A, ARHGDIB, CENPU, SOX15, CFAP161, USP50, GLO1, UBL4A,
TMEM79, RBBP5, HDAC10, MCM8, PPL, IBTK, FARSA, DDX19B, SNRNP48, DCLRE1B, SEPTIN4, FAM209B, UBE2V1, MXD3, CHAF1A, EMC10, B4GALNT2, DCTD, MAPKBP1, NLRC5, CYP1B1, ANLN, ARMC7, PEG3, GABBR1,
MEI4, NFATC2, SLC38A1, LANCL3, KIZ, CEP41, LARS2, TSSK4, ERI1, SYT15, TMEM219, SUPV3L1, GKAP1, ZFAT, GPR22, FKBP3, KIAA0040, GEN1, SPMIP3, RBPJ, SMARCD3, MYCL, CAP1, ZC2HC1C, HUWE1,
ALOX5, BATF3, RMDN2, LMO7, TMOD1, PTBP2, PLEKHM3, DACT1, NOTO, SFT2D2, CIMIP4, CUL4A, TMEM143, TRPM3, CDC42EP5, CDCA8, SFRP2, PLD5, SLC4A9, SULT1C3, CD248, EIF4G1, TAMM41, CDH17, OR13C8,
ATP1B3, A3GALT2, TP53BP2, DSCC1, RENBP, SARS1, CLEC14A, C16orf54, RPP21, TASP1, TRNT1, SFPQ, ATRX, ZPBP, MMACHC, NUPR2, NBAS, AAMP, RAD51B, UPK1B, ENPP4, PCMTD1, SKIDA1, PSMG2, ZNF462,
FERMT3, PAX2, TCN2, RTRAF, CLCN1, ETNK1, POU4F1, KLHL1, TRIM50, CTPS1, SNX29, CLOCK, CCDC127, KRT75, ABHD4, TMEM169, FGF3, NBEAL2, DYNC2H1, C5orf34, ABT1, PCBP3, NHERF2, CPSF2, STX18,
CDK11A, TOP1MT, ACADS, PSTPIP2, PAFAH1B1, PTTG1IP, NOTCH4, TGDS, MTR, UQCRC1, MTTP, MEGF11, TMEM215, ZBTB25, SPAG7, PPIH, ZBTB7B, LRRC49, DDX52, ECSIT, TMC4, GSTCD, NAA80, TTC34, KLF7,
ZNF3, TNKS, TMEM53, ARL6IP6, CYP2C18, NUP210L, ZSWIM2, CD300LG, H3C8, CFAP54, GPATCH11, PADI2, DNAJC24, CHFR, CATSPER2, SAT2, BUB3, VAC14, DBNDD2, NFATC1, ZFAND2A, SSC5D, SPR, METTL15, LPCAT1,
NEK9, SEMA4B, TMEM26, DNHD1, CNIH1, NCCRP1, PRAF2, RSAD1, DDX51, ZBTB7C, MED28, KAT7, TCF7L1, EPAS1, KCTD9, DOCK6, GSTZ1, CHST7, VWF, CNIH2, SNUPN, FBXW2, SGMS1, CATSPERD, SLC25A5,
TYRP1, RASIP1, C20orf96, TIMCC, MIA2, SORL1, CHGA, JKAMP, TMEM106B, MROH7, PNPLA5, LIPI, UBTF, MRC1, ZC3H11D, PNN, DCUN1D4, EBP, SLC45A2, SOS1, MOSMO, WDPCP, BSG, SERTAD4, ZFHX3,
C20orf141, BEND3, EGFL8, RIBC2, FIS1, MEOX2, CACHD1, FASTKD3, SLC22A3, ZNF202, CASKIN2, SLC27A4, DCSTAMP, RASSF2, ARHGAP22, TRMT10A, REPS1, LDLR, UBE2T, BCAR1, MMP15, VCP, PAPLN, NANOS3, TSLIG1,
LY6G6D, RELB, PCSK6, UBE2L3, RBM45, MSL1, LOC101929327, PMEL, RAD17, SEMA4A, ALDH1L1, OR2AG1, CLUH, OR7A17, NSUN2, HEXD, ADAMTS10, JAG1, RWDD3, LRSAM1, ZNF276, RDH16, ADGRF5, PPP4C, SEC24C,
MYLK4, PCYT2, PHLPP1, ACCS, RSPO1, SHC1, PGC, CLDN23, BANK1, HCK, PSMB9, SALL4, PPP1R14B, IZUMO1R, ZNF2, PRSS42P, PCSK7, NOXRED1, CER1, VPS4B, MAP3K4, RNF103, DOCK11, DNAAF11, ATP1A4,
FUNDC2, LMOD2, HOXA10, SLC38A10, GSTO1, GPR160, PHKG2, CHST3, CLDN7, FASTKD4, POU2AF2, GLB1, SRSF1, AP4M1, HOOK3, CRAT, SCARB2, TBC1D12, CNTN2, ZFP30, ECH1, TSEN15, LIMK1, PDCD2L, PNP,
NXF1, HADHA, IGSF23, MAB21L4, IRX3, NT5E, SRSF3, IL6ST, PRC1, FHIP2A, LAMP2, KIRREL2, ASB7, AHCYL2, RUFY2, KCTD19, RBM4, PM20D2, PHF6, UBE2Z, TEDDM1, ABCA3, RFK, TNFSF14, CLK1,
CEBPG, NGDN, PPFIBP1, INPP5A, ST8SIA1, SIGIRR, RTP1, NAV1, ETFDH, SPOP, EXOSC5, ADAMTS18, CCR10, MYOM2, DERL3, DHFR, SEPHS1, SMS, NEURL3, ADAMTS14, LAMTOR4, NENF, COMMD1, GABPB1, ZHX3,
TOR4A, PAQR8, NDUFB8, SARNP, CD93, XKR6, TPRG1L, CD8B, ZNF12, CA14, SYTL5, PRKDC, ELP3, BMX, REEP4, ENTPD1, APLF, NCF1, S100A5, KLF1, STAMBPL1, PALS1, RASSF9, GNAS, NPC1,
SETD7, JHY, HOXC8, AMTN, BCS1L, GPR75, TIMM29, UBE2J1, TMEM25, PPP2R1A, RIT1, ADAMTS6, SERPINA3, HEXIM2
